# Silverman-Handmaker type dyssegmental dysplasia

Organism: Xenopus laevis
Source: Alliance of Genome Resources disease annotations
Evidence codes: IEA electronic annotation

An osteochondrodysplasia characterized by short-limbed dwarfism, anisospondyly, and neonatal lethality that has material basis in autosomal recessive inheritance of homozygous or compound heterozygous mutation in the gene encoding perlecan (HSPG2) on chromosome 1p36.

Associated genes (1):
- hspg2.L (heparan sulfate proteoglycan 2 L homeolog): implicated via orthology, IEA based on HSPG2 (Hsa)

Identifier: DOID:0090032
Synonyms: anisospondylic camptomicromelic dwarfism; anisospondylic camptomicromelic dwarfism, Silverman-Handmaker type; DDSH; Dyssegmental dwarfism; Dyssegmental Dwarfism, Silverman-Handmaker Type; dyssegmental dysplasia
Parent terms: is a autosomal recessive disease; is a osteochondrodysplasia; is a Dwarfism
